immune response-activating cell surface receptor signaling pathway
Rattus norvegicus, Gene Ontology annotations

The series of molecular signals initiated by an extracellular ligand binding to a receptor on the surface of a cell, leading to the activation or perpetuation of an immune response.

Identifier: GO:0002429
Synonyms: activation of immune response by cell surface receptor signaling pathway; immune response-activating cell surface receptor signalling pathway
Parent terms: is a immune response-activating signaling pathway; is a immune response-regulating cell surface receptor signaling pathway
Child terms with annotated genes: innate immune response activating cell surface receptor signaling pathway (59); complement receptor mediated signaling pathway (16); Fc receptor mediated stimulatory signaling pathway (7); antigen receptor-mediated signaling pathway (140)
Aspect: biological process
Evidence codes: IBA biological aspect of ancestor; IEA electronic annotation; ISO sequence orthology; ISS sequence or structural similarity

Genes annotated directly (3):
- Bag6 (BAG cochaperone 6): involved in, ISO
- Mill2 (MHC I like leukocyte 2): involved in, ISO
- Ncr3 (natural cytotoxicity triggering receptor 3): involved in, IEA; ISS; IBA; ISO

Further genes annotated to more specific terms (214):
Abl1, Akt1, Ap3b1, Arpp21, Bax, Bcar1, Bcl10, Bcl2, Blk, Blnk, Blvra, Bmx, Braf, Btk, Btn1a1, Btnl10, Btnl12, Btnl2, Btnl4, Btnl9, C1qtnf4, C3, C3ar1, C5ar1, C5ar2,
Cacnb3, Cacnb4, Carmil2, Cblb, Cd14, Cd19, Cd247, Cd276, Cd28, Cd2ap, Cd38, Cd3d, Cd3e, Cd3g, Cd4, Cd79a, Cd79b, Cd8a, Cd8b, Chuk, Clec2d, Clec2d2, Clec2d2l1, Clec2d2l2, Clec2d2l3,
Clec2dl1, Clec2g, Clec2h, Clec4a, Clec7a, Cmklr1, Cr2, Crkl, Ctla4, Cyrib, Dennd1b, Ecsit, Eif2b1, Eif2b2, Eif2b3, Eif2b4, Eif2b5, ENSRNOG00000063827, ENSRNOG00000067562, Fcer1g, Fcer2, Fcho1, Fcna, Fcnb, Ffar2,
Fosl2, Foxp3, Fpr1, Fpr2, Fpr2l1, Fpr2l3, Fyb1, Fyb2, Fyn, Gata3, Gpld1, Grb2, Hmgb1, Hras, Icoslg, Ifng, Irak1, Irak2, Irf3, Itgam, Itk, Khdrbs1, Klhl6, Klrc1, Klrc2,
Klrd1, Klre1, Klrh1, Klri1, Klri2, Klrk1, Lat, Lat2, Lax1, Lbp, Lck, Lcp2, Letmd1, Lime1, Lrrfip2, Ly96, Lyn, Malt1, Map3k7, Mapk1, Masp1, Masp2, Mbl2, Mef2c, Mnda,
Mog, Ms4a1, Myd88, Myo1g, Naglu, Nckap1l, Nfam1, Nfatc2, Nfkb1, Nfkbia, Nfkbid, Nfkbiz, Nmi, Nos2, Nr4a3, Nras, Oas1a, Pde4b, Pde4d, Pik3ap1, Plcg1, Plcg2, Plekha1, Prkcb, Prkce,
Prkd2, Psen1, Psen2, Ptpn22, Ptpn6, Ptprc, Rab11fip2, Rbck1, Rc3h1, Rc3h2, Rela, Rftn1, Rgcc, Rgccl1, Ripk2, Rnf31, RT1-Bb, RT1-CE16, RT1-Db1, S100a14, Scimp, Sh2b2, Shb, Shc1, Siva1,
Skap1, Skint1, Skint10, Skint8, Slc39a6, Sos1, Spn, Sppl3, Stk11, Stoml2, Syk, Tbk1, Tec, Themis, Themis2, Themis3, Thy1, Ticam1, Ticam2, Tirap, Tlr2, Tlr4, Tlr5, Tmem126a, Tnfrsf21,
Tnip2, Tnip3, Traf3, Traf6, Tril, Txk, Tyrobp, Ube2n, Vav3, Vtcn1, Wnk1, Zap70, Zc3h12a, Zfp683
